Organism: Drosophila melanogaster
Source: Gene Ontology annotations
Aspect: biological process
Evidence codes: IBA biological aspect of ancestor; IEA electronic annotation; IGI genetic interaction; IMP mutant phenotype

Genes annotated directly (5):
- chrb (charybde): involved in, IMP PMID:16423342; IBA; IEA
- Lamtor3 (Late endosomal/lysosomal adaptor, MAPK and MTOR activator 3): involved in, IEA
- PIP4K (Phosphatidylinositol 5-phosphate 4-kinase): involved in, IGI with Rheb PMID:23530222
- scyl (scylla): involved in, IMP PMID:16423342; IBA; IEA
- sev (sevenless): involved in, IBA

Further genes annotated to more specific terms (59):
Lamtor5, Nprl3, Lnk, InR, sqa, drk, CG11596, Lamtor2, Lamtor1, BHD, Ras85D, Akt, Usp32, melt, Sesn, Lamtor4, Tcs5, Lkb1, RpL10Ab, RagA-B, Cdk4, gig, Pi3K92E, Duba, Wdr24,
Ptp61F, Iml1, Pvr, Wdr59, Tsc1, ex, mio, Mos, pHCl-2, Trpml, Stlk, wrd, Pdk1, RagC-D, Sec13, CycD, Atg1, Nup44A, hppy, Socs16D, wcy, TBC1d7, Pten, PVRAP, Shc,
mnb, PRAS40, Mo25, Atg9, Nprl2, CG42638, Rheb, AMPKalpha, ATPsynD

GO term: regulation of TOR signaling
Any process that modulates the frequency, rate or extent of TOR signaling.
Identifier: GO:0032006
Synonyms: regulation of target of rapamycin signaling pathway; regulation of target of rapamycin signalling pathway; regulation of TOR signaling pathway; regulation of TOR signalling pathway
Parent terms: is a regulation of intracellular signal transduction
Regulates: regulates TOR signaling
Child terms with annotated genes: negative regulation of TOR signaling (21); positive regulation of TOR signaling (44); regulation of TORC1 signaling (51); regulation of TORC2 signaling (4)
